# NONHSAG008239

Organism: Homo sapiens
Source: miEAA, NPInter mature

microRNAs (5):
hsa-miR-874-3p, hsa-miR-205-5p, hsa-miR-149-3p, hsa-miR-328-3p, hsa-miR-339-5p
